Organism: Rattus norvegicus
Source: miEAA, GO Annotations indirect mature

microRNAs (14):
- rno-miR-1-3p
- rno-miR-133a-3p
- rno-miR-133b-3p
- rno-miR-145-5p
- rno-miR-15b-5p
- rno-miR-16-5p
- rno-miR-181a-5p
- rno-miR-25-3p
- rno-miR-26b-5p
- rno-miR-30a-5p
- rno-miR-30b-5p
- rno-miR-30c-5p
- rno-miR-34a-5p
- rno-miR-92b-3p

microRNA set: reactive oxygen species metabolic process (GO:0072593)
